Therapeutic Target Database, literature-reported target

Drugs by highest clinical status
Investigative: ISIS 343867; ISIS 341881; ISIS 23707; ISIS 23718; ISIS 23705

Function: Component of a chromosome passage protein complex (CPC) which is essential for chromosome alignment and segregation during mitosis and cytokinesis. Acts as an important regulator of the localization of this complex; directs CPC movement to different locations from the inner centromere during prometaphase to midbody during cytokinesis and participates in the organization of the center spindle by associating with polymerized microtubules. Involved in the recruitment of CPC to centromeres during early mitosis via association with histone H3 phosphorylated at 'Thr-3' (H3pT3) during mitosis. The complex with RAN plays a role in mitotic spindle formation by serving as a physical scaffold to help deliver the RAN effector molecule TPX2 to microtubules. May counteract a default induction of apoptosis in G2/M phase. The acetylated form represses STAT3 transactivation of target gene promoters. May play a role in neoplasia. Inhibitor of CASP3 and CASP7. Isoform 2 and isoform 3 do not appear to play vital roles in mitosis. Isoform 3 shows a marked reduction in its anti-apoptotic effects when compared with the displayed wild-type isoform. Multitasking protein that has dual roles in promoting cell proliferation and preventing apoptosis.
Class: mRNA target
Synonyms: Survivin (mRNA); IAP4 (mRNA); Baculoviral IAP repeat-containing protein 5 (mRNA); Apoptosis inhibitor survivin (mRNA); Apoptosis inhibitor 4 (mRNA); API4 (mRNA)
Gene: BIRC5
Target: Survivin messenger RNA (Survivin mRNA)
